Drug targets in DrugBank (Homo sapiens), drug, status and target genes

3,5-Dimethyl-1-(3-Nitrophenyl)-1h-Pyrazole-4-Carboxylic Acid Ethyl Ester (experimental): PDE4B, PDE4D
3-isobutyl-1-methyl-7H-xanthine (experimental): PDE4B, PDE6G, PDE7A, ADORA2A, ADORA2B, PDE9A, PDE3B, PDE8A, PDE4D, PDE4A, ADORA3, PDE5A, ADORA1, PDE2A, PDE3A
4-[8-(3-nitrophenyl)-1,7-naphthyridin-6-yl]benzoic acid (experimental): PDE4B, PDE4D, PDE4A
8-Bromo-Adenosine-5'-Monophosphate (experimental): PDE4B, HINT1
AN2898 (status not stated): PDE4B, PDE4D, PDE4A
Adenosine phosphate (approved, nutraceutical, withdrawn): PDE4B, PYGL, HINT1, ADCY1, ACSL1, PDE4D, PRKAA1, ACSS2, ADK, PRKAB1, CREB1, FBP1
CDC-801 (status not stated): PDE4B, PDE4D, PDE4A
Cilomilast (status not stated): PDE4B, PDE4D, PDE4A
Crisaborole (approved): PDE4B, PDE4D, PDE4A, PDE4C
Daxalipram (experimental): PDE4B, PDE4D, PDE4A
Dyphylline (approved): PDE4B, NT5E, PDE4D, PDE4A, ADORA2A, ADORA1, PDE4C
Enprofylline (approved, experimental): PDE4B, NT5E, PDE4A, ADORA3, ADORA2A, ADORA2B, ADORA1
Filaminast (experimental): PDE4B
GSK-356278 (status not stated): PDE4B, PDE4D, PDE4A
HT-0712 (status not stated): PDE4B, PDE4D, PDE4A
Ibudilast (status not stated): PDE4B, PDE4D, PDE4A, PDE4C, PDE3A
Iloprost (approved): PDE4B, PTGER2, PDE4D, PDE4A, PTGDR2, PLAT, PTGER1, PDE4C, PTGIR
MK-0873 (status not stated): PDE4B, PDE4D, PDE4A
Oglemilast (status not stated): PDE4B, PDE4D, PDE4A
Papaverine (approved): PDE4B, PDE4D, PDE5A, PDE10A
Piclamilast (experimental): PDE4B, PDE4D, PDE4A, PDE4C
Revamilast (status not stated): PDE4B, PDE4D, PDE4A
Rolipram (status not stated): PDE4B, PDE4D, PDE4A, PDE5A
S,S-(2-Hydroxyethyl)Thiocysteine (experimental): PDE4B, PDE1B, TYMS, SNX3, SERPINB5, CYTH2, ALAD, PIM1, PRKACA, ARG1
Theobromine (status not stated): PDE4B, NT5E, ADORA2A, ADORA1
Theophylline (approved): PDE4B, PARP1, NT5E, HDAC2, ADORA2A, ADORA2B, RIC3, HM13, TTLL3, CPNE1, PDE4A, NOMO1, PDE5A, ADORA1, PDE3A
Tofimilast (status not stated): PDE4B, PDE4D, PDE4A
(4R)-4-(3-butoxy-4-methoxybenzyl)imidazolidin-2-one (experimental): PDE4D, PDE4A
1-(4-Aminophenyl)-3,5-Dimethyl-1h-Pyrazole-4-Carboxylic Acid Ethyl Ester (experimental): PDE4D
1-(4-Methoxyphenyl)-3,5-Dimethyl-1h-Pyrazole-4-Carboxylic Acid Ethyl Ester (experimental): PDE4D
2-[3-(2-Hydroxy-1,1-Dihydroxymethyl-Ethylamino)-Propylamino]-2-Hydroxymethyl-Propane-1,3-Diol (experimental): PDE4D
3,5-DIMETHYL-1-PHENYL-1H-PYRAZOLE-4-CARBOXYLIC ACID ETHYL ESTER (experimental): PDE4D
3,5-Dimethyl-1h-Pyrazole-4-Carboxylic Acid Ethyl Ester (experimental): PDE4D
Exisulind (status not stated): PDE4D, GSTP1, AKR1B1, AKR1B10, PDE5A, PDE4C, PDE2A
Tetomilast (status not stated): PDE4D
Zardaverine (experimental): PDE4D
Zatolmilast (status not stated): PDE4D
5-ethoxy-4-(1-methyl-7-oxo-3-propyl-6,7-dihydro-1H-pyrazolo[4,3-d]pyrimidin-5-yl)thiophene-2-sulfonamide (experimental): PDE5A
Avanafil (approved): PDE5A
Gisadenafil (status not stated): PDE5A
